Organism: Mus musculus
Source: Mouse Genome Informatics, Mammalian Phenotype annotations of single-gene genotypes

Genes whose perturbation gives this phenotype (2):
- Dlx5 (distal-less homeobox 5): Dlx5<tm1Jlr>/Dlx5<tm1Jlr> PMID:10433912
- Gbx2 (gastrulation brain homeobox 2): Gbx2<tm1.1Mrt>/Gbx2<tm1.1Mrt> PMID:15996652

Phenotype: otic capsule hypoplasia
decrease in the number of normal cells in normal arrangement in the otic capsule, typically resulting in decreased size
Identifier: MP:0006289
Synonyms: hypoplastic auditory capsule; hypoplastic otic capsule
Parent terms: is a small otic capsule
